# nuclear pore complex assembly

Organism: Mus musculus
Source: Gene Ontology annotations
Aspect: biological process
Evidence codes: IEA electronic annotation; ISO sequence orthology; ISS sequence or structural similarity

The aggregation, arrangement and bonding together of a set of components to form a nuclear pore complex.

Genes annotated directly (4):
- Nup98 (nucleoporin 98): involved in, ISO
- Ndc1 (NDC1 transmembrane nucleoporin): involved in, IEA; ISO
- Nup205 (nucleoporin 205): involved in, ISO
- Nup153 (nucleoporin 153): involved in, IEA; ISO

Genes annotated directly: involved in, ISS; IEA; ISO (6):
- Nup93 (nucleoporin 93)
- Fxr1 (FMR1 autosomal homolog 1)
- Nup107 (nucleoporin 107)
- Ahctf1 (AT hook containing transcription factor 1)
- Rtn4 (reticulon 4)
- Tmem170 (transmembrane protein 170)

Shown not to apply (1):
- Tpr (translocated promoter region, nuclear basket protein): involved in, ISS

Identifier: GO:0051292
Synonyms: NPC assembly; nuclear pore assembly; nuclear pore biogenesis; nuclear pore biosynthesis; nuclear pore complex biogenesis; nuclear pore complex biosynthesis
Parent terms: is a nuclear pore organization; is a pore complex assembly
